Pathway: Warburg Effect
Species: Rattus norvegicus
Database: SMPDB, Enrichment Map gene sets
Identifier: SMP0087420
Note: members projected from human orthologs

Genes (35):
Pdhb, Fh, Suclg1, Tktl2, Sdhc, Pfkp, Pc, Taldo1, Slc16a4, Rpia, Pkm, Aldoart2, Pgk1, Sdha, Pgls, Dlat, Dld, Gpi, Eno1, Mdh1, Pgam2, Gls, Slc2a1, Aco1, Sdhd,
Idh3a, Dlst, Idh1, Cs, Suclg2, Sdhb, G6pd, Dhtkd1, Glud1, Mpc1
